KEGG_ETHER_LIPID_METABOLISM
Homo sapiens, MSigDB 2026.2.Hs, KEGG legacy pathways

Ether lipid metabolism

Exact source: hsa00565

Members (33):
PLA2G12B, PLA2G12A, PLA2G6, PLPP2, PAFAH2, CHPT1, PLA2G2A, PLD1, PAFAH1B3, ENPP2, PLA2G7, LPCAT4, ENPP6, PLD2, PLA2G2F, JMJD7-PLA2G4B, PLA2G5, LPCAT2, LPCAT1, PLA2G2C, PLA2G4A, PAFAH1B2, PLA2G3, PLA2G4B, AGPS,
PLA2G2D, PLA2G1B, PLA2G10, PLA2G2E, PLPP1, PLA2G4E, PLPP3, PAFAH1B1
